Gene list: tumornodemetastasis
Species: Homo sapiens
Database: Harmonizome dataset GeneRIF Biological Term Annotations
Set type: biological term
Association: gene-biological term associations from literature-supported statements describing functions of genes
Measurement: association by literature curation

Genes (19):
- RPS27 (ribosomal protein S27)
- TGFBR1 (transforming growth factor beta receptor 1)
- CDH1 (cadherin 1)
- TGFB1 (transforming growth factor beta 1)
- NRP1 (neuropilin 1)
- SMAD3 (SMAD family member 3)
- BRCA1 (BRCA1 DNA repair associated)
- SMAD2 (SMAD family member 2)
- S100A11 (S100 calcium binding protein A11)
- AGTR1 (angiotensin II receptor type 1)
- CXCL8 (C-X-C motif chemokine ligand 8)
- EGFR (epidermal growth factor receptor)
- CD80 (CD80 molecule)
- CD274 (CD274 molecule)
- MYC (MYC proto-oncogene, bHLH transcription factor)
- ACE (angiotensin I converting enzyme)
- PLCE1 (phospholipase C epsilon 1)
- SMAD4 (SMAD family member 4)
- TGFBR2 (transforming growth factor beta receptor 2)
